Disease: Iron Metabolism Disorders
Species: Homo sapiens
Database: DisGeNET, all sources
UMLS: C0012715
Class: Disease or Syndrome

Score 0.3 or more (6):
CP, FTL, HFE, HMOX1, TFRC, MON1A

Score 0.1 to 0.3 (2):
TF, HAMP

Score below 0.1, mostly text-mined (7):
- TMPRSS6 (transmembrane serine protease 6)
- APP (amyloid beta precursor protein)
- IREB2 (iron responsive element binding protein 2)
- PVT1 (Pvt1 oncogene)
- HILPDA (hypoxia inducible lipid droplet associated)
- SLC40A1 (solute carrier family 40 member 1)
- MIR150 (microRNA 150)
